# resistance to water deprivation

Organism: Schizosaccharomyces pombe
Source: PomBase single-locus phenotype annotations

A cell phenotype observed in the vegetative growth phase of the life cycle in which cells show decreased sensitivity to water deprivation.

Genes whose perturbation gives this phenotype (2):
- ntp1 (alpha,alpha-trehalase Ntp1): ntp1delta (deletion, cell growth assay) PMID:10223994
- tps1 (alpha,alpha-trehalose-phosphate synthase (UDP-forming)): tps1+ (wild_type, Overexpression, cell growth assay) PMID:10223994

Identifier: FYPO:0001452
Synonyms: increased growth during cellular response to water deprivation; increased vegetative cell population growth during cellular response to water deprivation; resistance to water deprivation during vegetative growth; resistant to dehydration; resistant to water deprivation
Parent terms: is a resistance to stress during vegetative growth
